# Renal salt wasting

Organism: Homo sapiens
Source: Human Phenotype Ontology gene annotations

A high concentration of one or more electrolytes in the urine in the presence of low serum concentrations of the electrolyte(s).

Genes with this phenotype in their diseases (22):
- TXNRD2 (thioredoxin reductase 2): Familial glucocorticoid deficiency (ORPHA:361, frequent)
- KCNJ16 (potassium inwardly rectifying channel subfamily J member 16): hypokalemic tubulopathy and deafness (OMIM:619406, 6/8)
- CYP11B1 (cytochrome P450 family 11 subfamily B member 1): Congenital adrenal hyperplasia due to 11-beta-hydroxylase deficiency (ORPHA:90795, occasional)
- CLCNKA (chloride voltage-gated channel Ka): Bartter syndrome type 4 (ORPHA:89938, very frequent); Bartter disease type 4B (OMIM:613090)
- NNT (nicotinamide nucleotide transhydrogenase): Familial glucocorticoid deficiency (ORPHA:361, frequent); glucocorticoid deficiency 4 (OMIM:614736, occasional)
- KCNJ1 (potassium inwardly rectifying channel subfamily J member 1): Bartter disease type 2 (OMIM:241200)
- KCNJ10 (potassium inwardly rectifying channel subfamily J member 10): EAST syndrome (OMIM:612780, 5/5); EAST syndrome (ORPHA:199343, very frequent)
- CLCNKB (chloride voltage-gated channel Kb): Bartter syndrome type 4 (ORPHA:89938, very frequent); Bartter disease type 4B (OMIM:613090); Bartter disease type 3 (OMIM:607364)
- STAR (steroidogenic acute regulatory protein): congenital lipoid adrenal hyperplasia due to STAR deficency (OMIM:201710); Familial glucocorticoid deficiency (ORPHA:361, frequent)
- MC2R (melanocortin 2 receptor): Familial glucocorticoid deficiency (ORPHA:361, frequent)
- CYP11B2 (cytochrome P450 family 11 subfamily B member 2): corticosterone methyloxidase type 1 deficiency (OMIM:203400); corticosterone methyloxidase type 2 deficiency (OMIM:610600)
- SARS2 (seryl-tRNA synthetase 2, mitochondrial): hyperuricemia-pulmonary hypertension-renal failure-alkalosis syndrome (OMIM:613845, 3/3)
- CYP11A1 (cytochrome P450 family 11 subfamily A member 1): 46,XY difference of sex development-adrenal insufficiency due to CYP11A1 deficiency (ORPHA:168558, very frequent); Inherited isolated adrenal insufficiency due to partial CYP11A1 deficiency (ORPHA:289548, very frequent); Congenital adrenal insufficiency with 46, XY sex reversal OR 46,XY disorder of sex development-adrenal insufficiency due to CYP11A1 deficiency (OMIM:613743)
- SLC12A1 (solute carrier family 12 member 1): Bartter disease type 1 (OMIM:601678)
- CYP21A2 (cytochrome P450 family 21 subfamily A member 2): classic congenital adrenal hyperplasia due to 21-hydroxylase deficiency (OMIM:201910)
- NR0B1 (nuclear receptor subfamily 0 group B member 1): X-linked adrenal hypoplasia congenita (OMIM:300200)
- MRAP (melanocortin 2 receptor accessory protein): Familial glucocorticoid deficiency (ORPHA:361, frequent)
- DLG5 (discs large MAGUK scaffold protein 5): Yuksel-Vogel-Bauer syndrome (OMIM:620703, 1/1)
- BSND (barttin CLCNK type accessory subunit beta): Bartter syndrome type 4 (ORPHA:89938, very frequent); Bartter disease type 4A (OMIM:602522)
- MUC1 (mucin 1, cell surface associated): tubulointerstitial kidney disease, autosomal dominant, 2 (OMIM:174000)
- SCNN1A (sodium channel epithelial 1 subunit alpha): pseudohypoaldosteronism, type IB1, autosomal recessive (OMIM:264350)
- HSD3B2 (hydroxy-delta-5-steroid dehydrogenase, 3 beta- and steroid delta-isomerase 2): Congenital adrenal hyperplasia due to 3-beta-hydroxysteroid dehydrogenase deficiency (ORPHA:90791, frequent)

Identifier: HP:0000127
Synonyms: Loss of salt in urine; Renal salt-wasting; Salt wasting; Salt-wasting
Parent terms: is a Abnormal urinary electrolyte concentration
